Organism: Homo sapiens
Source: Harmonizome dataset COSMIC Cell Line Gene Mutation Profiles
Set type: cell line
Association: gene-cell line associations by mutation of gene in cell line
Measurement: gene mutation by data aggregation

Genes (2562):
A2M, AAAS, AAK1, AARS2, AARSD1, ABCA13, ABCA2, ABCA6, ABCA7, ABCA9, ABCB1, ABCB8, ABCC3, ABCD2, ABCE1, ABCF1, ABCF2, ABI2, ABL1, ABLIM2, ABRA, ABT1, ABTB1, ACACB, ACAP3,
ACAT2, ACCSL, ACE, ACIN1, ACKR3, ACLY, ACOT12, ACP6, ACSF3, ACSL6, ACSM5, ACTB, ACTL8, ACTN1, ACTN2, ADAM11, ADAM2, ADAM23, ADAMTS16, ADAMTS2, ADAMTS6, ADAMTS9, ADAMTSL2, ADCY10, ADCY3,
ADCY5, ADCYAP1, ADD3, ADGB, ADGRA1, ADGRB1, ADGRB2, ADGRB3, ADGRE3, ADGRF3, ADGRF4, ADGRG7, ADGRV1, ADHFE1, ADK, ADNP2, AEBP1, AFDN, AFF1, AFF2, AFTPH, AGAP1, AGBL1, AGBL3, AGL,
AGPAT5, AGT, AGTPBP1, AHCTF1, AHDC1, AHNAK, AHNAK2, AIRE, AJAP1, AKAP13, AKAP9, AKNA, ALAS1, ALDH1B1, ALDH1L1, ALDH3B2, ALDH8A1, ALG1, ALG12, ALG6, ALKBH4, ALOX15B, ALOXE3, AMBP, AMIGO3,
ANAPC1, ANGPTL3, ANGPTL6, ANK2, ANKFY1, ANKMY1, ANKRD10, ANKRD12, ANKRD13D, ANKRD27, ANKRD30A, ANKRD35, ANKRD36C, ANKRD60, ANKRD62, ANKS1A, ANKS1B, ANKS3, ANKZF1, ANLN, ANO4, ANPEP, ANTXR2, ANXA10, ANXA13,
ANXA3, AOC3, AP1S1, AP3B1, AP4M1, AP5Z1, APAF1, APBA1, APBA2, APBB1, APBB1IP, APC, APOA4, APOB, APOL1, APP, AQP7, ARB2A, ARFGAP2, ARFGEF2, ARFGEF3, ARG1, ARHGAP1, ARHGAP10, ARHGAP17,
ARHGAP19, ARHGAP22, ARHGAP27, ARHGAP33, ARHGAP4, ARHGAP44, ARHGAP5, ARHGDIG, ARHGEF10L, ARHGEF11, ARHGEF17, ARHGEF4, ARHGEF40, ARID1A, ARID4B, ARID5B, ARL5B, ARMC10, ARMC2, ARMC5, ARNT, ARPP21, ARRDC2, ARRDC3, ARSA,
ARVCF, ASAP1, ASCC3, ASGR2, ASH1L, ASH2L, ASIC1, ASIC2, ASPM, ASPNAT, ASTL, ATAD2B, ATAD3B, ATAD5, ATF2, ATF7IP, ATG16L1, ATG16L2, ATG2A, ATG9B, ATIC, ATN1, ATOSA, ATP10A, ATP10B,
ATP11C, ATP13A2, ATP1A3, ATP2A2, ATP5MF, ATP6V0A1, ATP6V0E2, ATP6V1C1, ATP6V1E2, ATP7A, ATP8B2, ATRN, ATXN2L, ATXN7, ATXN7L1, AUTS2, AVPR1B, AXIN2, AZI2, AZU1, B4GALT7, BAAT, BACE2, BACH2, BAG1,
BAIAP2L1, BAIAP3, BAZ1B, BBS9, BCAN, BCAR1, BCAR3, BCKDK, BCL11A, BCL9, BCL9L, BCLAF1, BEND6, BEST1, BICRA, BIRC7, BIVM, BLM, BLMH, BLTP1, BLTP2, BLVRB, BMPR2, BNC1, BPHL,
BPNT1, BPTF, BRAF, BRCA1, BRCA2, BRD10, BRD3, BRF1, BRINP2, BRIP1, BRPF1, BSN, BTBD10, BTBD8, BTN2A2, BTN3A1, C1D, C1QL1, C2, C2CD2, C3, C5AR1, C7, CA1, CA12,
CAB39L, CABP7, CACHD1, CACNA1A, CACNA1B, CACNA1E, CACNA1F, CACNA1G, CACNB1, CACNG2, CAD, CADPS, CALN1, CAMK1G, CAMSAP1, CAMSAP2, CAMSAP3, CAND2, CAPN11, CAPN12, CAPN9, CAPRIN1, CAPZB, CARD10, CARD14,
CARMIL1, CARS1, CASS4, CASZ1, CATSPER2, CBFB, CBY2, CCAR1, CCAR2, CCDC116, CCDC138, CCDC15, CCDC150, CCDC154, CCDC175, CCDC18, CCDC25, CCDC28B, CCDC33, CCDC38, CCDC39, CCDC42, CCDC60, CCDC74A, CCDC74B,
CCDC81, CCDC86, CCDC88A, CCDC90B, CCIN, CCKBR, CCL13, CCND3, CCNDBP1, CCNE2, CCNJL, CCNYL2, CCPG1, CCT6B, CD101, CD160, CD163, CD1C, CD1E, CD2, CD320, CD38, CD48, CD58, CD70,
CD93, CDAN1, CDC16, CDC37, CDC42EP3, CDC7, CDCA7, CDCA7L, CDH11, CDH12, CDH22, CDH23, CDH24, CDH26, CDH6, CDHR5, CDK6, CDON, CDSN, CDX1, CEACAM8, CEBPA, CEBPE, CECR2, CEL,
CELSR2, CELSR3, CEND1, CEP112, CEP126, CEP128, CEP135, CEP152, CEP162, CEP164, CEP170B, CEP85, CEP97, CETN3, CFAP144, CFAP251, CFAP43, CFAP46, CFAP70, CFH, CGN, CHAF1A, CHAT, CHCHD3, CHD1,
CHD1L, CHD7, CHD9, CHGB, CHI3L2, CHRDL2, CHRNB2, CHRNE, CHSY1, CHSY3, CIAO3, CIB3, CIC, CILP, CIP2A, CIRBP, CITED2, CKAP5, CLCA2, CLCA4, CLCN1, CLCNKB, CLDN18, CLEC4F, CLEC6A,
CLEC7A, CLK1, CLN3, CLNS1A, CLPB, CLPTM1L, CLTC, CMAHP, CMPK2, CMTR1, CMYA5, CNDP2, CNOT1, CNOT2, CNOT3, CNP, CNTN2, CNTN3, CNTNAP4, CNTNAP5, CNTRL, COA7, COBL, COBLL1, COG2,
COG3, COG8, COL11A1, COL11A2, COL16A1, COL19A1, COL1A2, COL22A1, COL24A1, COL27A1, COL2A1, COL4A1, COL4A2, COL4A3, COL4A5, COL5A1, COL6A2, COL6A3, COL6A6, COL7A1, COL9A2, COL9A3, COQ8A, CORIN, CORO7,
COX10, COX6C, CP, CPA4, CPA6, CPAMD8, CPB1, CPE, CPEB2, CPNE8, CPQ, CPS1, CPSF3, CPT1A, CRACR2A, CRACR2B, CRAMP1, CRB1, CRB2, CREB3L4, CREB5, CREBL2, CRIPAK, CRISPLD2, CRLF1,
CRNN, CRYBA1, CRYBA4, CRYBB1, CRYBG2, CRYGA, CSAD, CSDE1, CSF1, CSF1R, CSF2RB, CSGALNACT2, CSMD1, CSMD2, CSN1S1, CSNK1A1, CSNK1E, CSPP1, CSRNP3, CSRP2, CSRP3, CST6, CSTF2T, CTBP1, CTBP2,
CTC1, CTCF, CTNNA1, CTNNA2, CTNNB1, CTNND1, CTNND2, CTSA, CUL1, CUL2, CUL4A, CUL9, CUX1, CUX2, CWC27, CWF19L2, CYB5R2, CYBB, CYC1, CYP11B2, CYP1A2, CYP26B1, CYP26C1, CYP2B6, CYP2F1,
CYP2U1, CYP3A5, CYP4F11, CYP4F12, CYP4F22, CYP51A1, CYP7A1, CYRIA, CYTH1, DAPK1, DAW1, DAZAP1, DBI, DBN1, DBNDD1, DCAF12L2, DCAF4L2, DCDC1, DCDC2, DCHS1, DCHS2, DCLK1, DCLK2, DCLRE1A, DCLRE1C,
DCTPP1, DDIT4, DDR2, DDX10, DDX17, DDX19B, DDX25, DDX27, DECR2, DEK, DENND1A, DENND2C, DENND4A, DENND4C, DENND5A, DENND6B, DEPDC4, DFFA, DGAT1, DGCR2, DGKD, DGKE, DGKH, DHX37, DIAPH3,
DIP2B, DIRAS2, DIS3L2, DISP2, DLG5, DLGAP2, DLX4, DMRT2, DNAH1, DNAH14, DNAH2, DNAH5, DNAH7, DNAH9, DNAI2, DNASE1L2, DNMT1, DNMT3B, DNTTIP1, DOCK3, DOCK6, DOCK8, DOK1, DOP1A, DOP1B,
DPAGT1, DPP6, DPP8, DPY19L2, DQX1, DRC2, DRC5, DROSHA, DSCAM, DSP, DST, DTX1, DTX3L, DUOX1, DVL2, DVL3, DYNC1H1, DYNC2H1, DYNC2I1, DYRK1A, DYSF, DZIP3, E2F4, E2F8, ECHDC2,
EDC4, EDEM3, EDNRB, EEA1, EEF1D, EFCAB5, EFEMP1, EFHC1, EFR3A, EFS, EGR2, EIF2AK4, EIF3C, EIF4G3, EIF5B, ELAPOR1, ELF3, ELK4, ELMO3, ELMOD1, ELOB, EMILIN3, EML2, EMP3, ENC1,
ENO2, ENPP2, ENTREP1, ENTREP3, EP300, EP400, EPB41L1, EPG5, EPHA6, EPHA8, EPPK1, EPS8, EPYC, ERBB2, ERBB4, ERBIN, ERCC5, ERGIC3, ERICH6B, ERLIN1, ERV3-1, ERVFRD-1, ESF1, ESPL1, ESRP1,
EVI5L, EVPL, EXOC1, EXOC4, EXOC6B, EXOC7, EXOC8, EXOSC10, EXT1, EYS, FAABTP, FABP6, FADS3, FAHD2A, FAM135A, FAM13B, FAM162B, FAM171A1, FAM171B, FAM178B, FAM184B, FAM186B, FAM187A, FAM187B, FAM20B,
FAM3C, FAM47E, FAM8A1, FANCA, FANCF, FANCM, FANK1, FARP2, FARSA, FASTKD5, FAT1, FAT3, FAT4, FBN2, FBN3, FBXL13, FBXO11, FBXO16, FBXO21, FBXO24, FBXO25, FBXW9, FCGBP, FCMR, FCN2,
FCSK, FER, FER1L6, FETUB, FGD5, FGFR1, FGGY, FHIP2B, FHOD3, FIG4, FIGN, FIGNL1, FKBP2, FKBP4, FLG, FLI1, FLJ45831, FLNA, FLNC, FLT4, FLYWCH2, FMN1, FMN2, FMNL1, FMOD,
FNBP4, FNDC1, FNIP1, FNIP2, FNTA, FOS, FOSL2, FOXJ2, FOXK1, FOXP3, FOXP4, FOXQ1, FOXRED2, FPR3, FRAS1, FRG2, FRMD4A, FRMD6, FRMPD1, FRMPD4, FSCB, FSHR, FTSJ3, FUNDC2, FURIN,
FYTTD1, FZD2, G3BP2, GAA, GABBR1, GABBR2, GABRP, GABRR2, GAL3ST2, GAL3ST3, GAL3ST4, GALNT17, GALNT6, GANC, GARIN1A, GARIN1B, GARIN6, GARNL3, GAS2L1, GAS7, GATA2, GATA3, GATAD2A, GBGT1, GCC2,
GCN1, GDPD2, GDPD5, GEMIN4, GET4, GGH, GGT2P, GH2, GIGYF1, GINS4, GIPC1, GJA3, GK, GK2, GLB1L3, GLI2, GLI3, GLIPR1L1, GLIS1, GLOD5, GLP2R, GLRA3, GLS, GLUL, GLYR1,
GMNN, GNAL, GNB1, GNB3, GNL1, GNL2, GOLGA4, GOLGA6C, GOLGA8F, GOLPH3, GON4L, GOPC, GPATCH8, GPBP1, GPD2, GPI, GPN1, GPR160, GPR179, GPR21, GPR37, GPR45, GPRC6A, GPRIN2, GRAMD1A,
GRB10, GRHL3, GRIA1, GRIA2, GRID1, GRID2IP, GRIK3, GRIN2A, GRIN2B, GRM1, GRM5, GRM6, GRM8, GSDMB, GSDMC, GSDMD, GSE1, GSK3B, GSPT1, GSTA4, GTF2I, GTF2IRD1, GTF3A, GTF3C1, GTPBP4,
GUCY1A1, H2AC17, H2BC18, H6PD, HABP2, HACE1, HACL1, HAND2, HAPLN1, HAS3, HAUS4, HBG2, HDAC4, HDAC5, HDHD5, HEATR1, HEATR5A, HEATR5B, HEBP2, HECTD1, HECW1, HELB, HEMK2, HERC4, HERC5,
HFM1, HGS, HHAT, HHIPL2, HIC2, HIPK2, HLA-A, HLA-C, HLA-DOB, HLA-DRB1, HLTF, HMGN1, HMOX2, HNRNPA1, HNRNPA3, HNRNPDL, HNRNPL, HNRNPUL2, HORMAD1, HOXA1, HOXB3, HOXB4, HOXB6, HOXC6, HOXD10,
HOXD11, HPS1, HRG, HRNR, HS3ST1, HS3ST2, HSD17B1, HSD17B12, HSDL1, HSDL2, HSPA12B, HSPA6, HSPA8, HSPB9, HSPG2, HTR1D, HUNK, HUWE1, HVCN1, HYAL2, HYDIN, HYOU1, IBA57, IBTK, ICE1,
ICE2, IFFO1, IFIH1, IFIT1, IFNAR2, IFNGR2, IFNL3, IFRD1, IFT140, IFT172, IFT54, IFT70A, IGDCC3, IGF2BP1, IGF2R, IGFLR1, IGHMBP2, IGSF1, IGSF10, IGSF22, IGSF3, IGSF5, IGSF8, IGSF9B, IHH,
IKBIP, IL12RB1, IL16, IL17RB, IL17RC, IL17RD, IL18RAP, IL1R2, IL1RAP, IL23R, IL6R, IL7R, ILF3, IMPACT, ING5, INHA, INHBE, INKA2, INMT, INPP5E, INPPL1, INSRR, INTS1, INTS4, IPPK,
IQCN, IQGAP3, IRF2, IRF2BP1, IRF3, IRF6, IRS1, ISYNA1, ITCH, ITGA10, ITGA11, ITGAL, ITGB2, ITGB4, ITGB8, ITIH4, ITLN1, ITLN2, ITPKA, ITPR3, ITSN1, JAG1, JAK1, JAKMIP1, JAKMIP2,
JARID2, JAZF1, JCAD, JMJD4, KARS1, KBTBD4, KBTBD7, KCNA4, KCNA6, KCNA7, KCNC1, KCND3, KCNF1, KCNG4, KCNH2, KCNH3, KCNH4, KCNJ15, KCNJ8, KCNK10, KCNQ1, KCTD20, KCTD21, KCTD3, KCTD9,
KDELR1, KDELR2, KDM4B, KDM4C, KDM5A, KDM5B, KDM6A, KDR, KIAA0319L, KIAA0586, KIAA0753, KIAA1217, KIAA1549, KIAA1614, KIDINS220, KIF14, KIF15, KIF1A, KIF20B, KIF21B, KIF23, KIF24, KIF26A, KIF7, KIR2DL3,
KIRREL2, KLC1, KLHDC7B, KLHL17, KLHL24, KLHL27, KLHL5, KLHL7, KLK15, KNTC1, KPNA3, KPRP, KRAS, KREMEN1, KRIT1, KRT2, KRT36, KRT40, KRT5, KRT6C, KRT7, KRT73, KRT8, KRT85, KRTAP10-3,
KRTAP10-7, KRTAP10-8, KRTAP13-3, KRTAP19-4, KRTAP3-3, KRTAP4-3, KRTAP5-2, KRTAP5-3, KSR2, KYAT3, L3MBTL4, LAD1, LAMB3, LAMB4, LAPTM4B, LARGE1, LARP1, LARP6, LCE1C, LCN2, LDLRAP1, LENEP, LENG1, LEPR, LEPROT,
LGALS9, LGALS9C, LGSN, LHFPL4, LHFPL6, LHPP, LHX3, LHX4, LHX8, LIG3, LIM2, LIN28B, LIN7B, LINS1, LIPF, LIPH, LIPI, LIPK, LLGL2, LMBRD1, LMF2, LMO7, LMTK1, LMTK2, LOXL2,
LPAR2, LPIN2, LPL, LPO, LRBA, LRCH2, LRFN1, LRGUK, LRIG1, LRP1, LRP1B, LRP2, LRPPRC, LRRC20, LRRC27, LRRC36, LRRC38, LRRC4, LRRC43, LRRC4B, LRRC59, LRRC8E, LRRD1, LRRFIP1, LRRIQ3,
LRRK1, LRRK2, LRRN1, LRRN4CL, LSM1, LSP1, LTBP2, LUC7L2, LY96, LYAR, LYN, LYPD2, LYST, LZTR1, LZTS1, LZTS2, LZTS3, MACF1, MACO1, MACROH2A1, MAD1L1, MAD2L2, MADD, MAEA, MAF,
MAG, MAGEA1, MAGEA8, MAGEB6, MAGEC3, MAGI1, MAGI2, MAK, MAN1A2, MAN1B1, MANSC4, MAP1B, MAP1S, MAP2, MAP3K21, MAP3K4, MAP3K6, MAP4K3, MAP4K5, MAP6, MAP7D2, MAPK10, MAPKAPK2, MAPKBP1, MAPRE3,
MARCHF10, MARCHF4, MARCHF6, MARCO, MARF1, MARS2, MAST1, MAST2, MAST4, MATCAP1, MATCAP2, MBNL2, MBTD1, MCC, MCCD1, MCL1, MCM8, MCMBP, MDC1, MDN1, ME1, ME2, MEAK7, MED13L, MED15,
MED23, MED24, MED8, MEFV, MEN1, MEP1A, MERTK, METAP1, METTL2B, MEX3C, MFHAS1, MFN2, MFSD6L, MGAM, MGAT2, MGAT4B, MGAT5B, MIA2, MID2, MIDN, MIER3, MIP, MKI67, MKRN1, MLH1,
MMP1, MMP15, MMP17, MMP27, MMRN2, MMS22L, MN1, MOAP1, MOB2, MOB4, MOCOS, MON1B, MON2, MORC1, MORC2, MORN4, MOV10, MPP2, MPST, MPV17L2, MRE11, MRFAP1, MROH7, MRPL4, MRPL9,
MRPS27, MRPS5, MS4A6E, MSH2, MSH5, MSL1, MSN, MSRA, MTA1, MTBP, MTIF2, MTMR10, MTMR11, MTMR12, MTMR14, MTMR7, MTPAP, MTRF1, MTUS2, MUC12, MUC13, MUC16, MUC19, MUC2, MUC21,
MUC4, MUC5AC, MUC5B, MUC6, MUSK, MVP, MX2, MXI1, MYBBP1A, MYBPC2, MYBPC3, MYCBP2, MYH1, MYH11, MYH13, MYH14, MYH2, MYH7, MYH9, MYL7, MYO15A, MYO16, MYO18A, MYO1A, MYO3B,
MYO5A, MYO7A, MYO9A, MYOC, MYOCD, MYOF, MYOZ1, MYPN, MYT1L, N4BP1, NAA15, NALCN, NAMPT, NANS, NAPRT, NAV1, NAV2, NBEA, NBEAL1, NBEAL2, NBPF10, NBPF14, NBR1, NCAN, NCAPD3,
NCAPH, NCBP1, NCDN, NCKAP5, NCKIPSD, NCOA2, NCOA7, NCOR1, NCOR2, NDST3, NDST4, NDUFS5, NDUFV2, NEB, NEDD4L, NEIL3, NELFA, NELFB, NEURL4, NF1, NFATC1, NFATC3, NFATC4, NFYC, NGEF,
NHLRC2, NIBAN2, NIPBL, NISCH, NKD2, NKX2-2, NKX2-6, NKX6-2, NKX6-3, NLGN1, NLGN2, NLRC3, NLRC5, NLRP12, NLRP13, NLRP3, NLRP4, NMUR1, NOD2, NOP58, NOS3, NOTCH1, NOXO1, NPAS4, NPAT,
NPC1, NPEPPS, NPHP4, NPHS1, NPHS2, NPPA, NPTX1, NR1I3, NR2C2, NR2F2, NR2F6, NR4A2, NR5A1, NRCAM, NRDC, NRG1, NRIP1, NRN1L, NRP1, NRROS, NRXN1, NSFL1C, NSUN3, NSUN5, NTMT1,
NTNG1, NTRK3, NUDT16, NUMA1, NUP160, NUP205, NUP210, NUP210L, NUP58, NVL, NWD2, NYAP2, NYNRIN, OAF, OBI1, OBP2B, OBSCN, OCIAD1, ODAM, OGDHL, OGT, OLFM3, ONECUT3, OPLAH, OR10A3,
OR10A7, OR10K1, OR11H12, OR1L8, OR2A5, OR2AJ1, OR2B11, OR2B3, OR2C1, OR2C3, OR2L2, OR4C15, OR4P4, OR51E2, OR51I1, OR51M1, OR51S1, OR52A1, OR52B4, OR52E2, OR52N4, OR52R1, OR5AP2, OR5M3, OR5M8,
OR5T2, OR5W2, OR6C1, OR6X1, OR7G2, OR8I2, OR9G1, ORC1, ORC2, OSBPL11, OSBPL6, OSBPL8, OSMR, OTOF, OTOL1, OVCH1, OVOL2, P2RX5, P2RY12, P2RY2, P4HTM, PAFAH1B3, PAG1, PAK1IP1, PALD1,
PALLD, PANK1, PANK3, PANX1, PANX2, PAPLN, PAPOLG, PAPPA2, PAPSS2, PARD3, PARD3B, PARP14, PAX2, PBXIP1, PCCA, PCDH12, PCDH15, PCDH20, PCDH7, PCDHA1, PCDHA10, PCDHA11, PCDHA12, PCDHA13, PCDHA2,
PCDHA3, PCDHA4, PCDHA5, PCDHA6, PCDHA7, PCDHA8, PCDHA9, PCDHAC1, PCDHAC2, PCDHB1, PCDHB11, PCDHB14, PCDHB15, PCDHB2, PCDHB3, PCDHB4, PCDHB7, PCDHG@, PCDHGA10, PCDHGA2, PCDHGA4, PCDHGA5, PCDHGB1, PCDHGB3, PCDHGB4,
PCDHGB7, PCDHGC3, PCIF1, PCLO, PCM1, PCNT, PCNX2, PCOLCE2, PCSK6, PDCL3, PDE10A, PDE1C, PDE4D, PDE4DIP, PDE6H, PDGFRB, PDIA5, PDPK1, PDS5A, PDZD4, PDZD7, PDZD8, PEAK1, PEDS1, PEDS1-UBE2V1,
PELI3, PES1, PEX7, PFDN4, PFKFB4, PGBD3, PGK2, PGM2, PGPEP1L, PGR, PHACTR1, PHACTR4, PHC1, PHC2, PHF1, PHF10, PHF19, PHF2, PHF20, PHF24, PHIP, PHKA1, PHKA2, PHKG1, PHLDB1,
PHLDB2, PHLPP1, PHLPP2, PI15, PI4KB, PID1, PIEZO2, PIGC, PIGQ, PIK3CA, PIK3IP1, PIK3R5, PIP4K2B, PIP5K1A, PITX1, PIWIL3, PKD1, PKD1L2, PKD2L2, PKDREJ, PKHD1, PKHD1L1, PKM, PKN1, PKN2,
PKNOX1, PLA2G7, PLCB3, PLCD1, PLCH1, PLCL2, PLEC, PLEKHA8, PLEKHB2, PLEKHF1, PLEKHG4, PLEKHG4B, PLEKHH2, PLIN1, PLIN4, PLK2, PLK4, PLPPR5, PLXNA2, PLXNB2, PLXNB3, PLXNC1, PM20D1, PMFBP1, PMVK,
PNMA2, PNMA8A, PNMA8B, PNMT, PNP, PNPLA6, PNPLA7, POF1B, POGK, POLD1, POLG, POLL, POLQ, POLR1A, POLR1B, POLR1D, POLR2B, POLR2J, POM121, POM121C, POMGNT1, POP1, POTEF, POU4F2, PPAN,
PPAN-P2RY11, PPEF1, PPFIA3, PPL, PPM1A, PPM1J, PPM1K, PPM1L, PPOX, PPP1R13B, PPP1R3D, PPP2R1A, PPP2R2A, PPP2R2B, PPP2R2C, PPP3CB, PPTC7, PRDM16, PRDM2, PREX1, PRG3, PRG4, PRIM2, PRKACA, PRKACB,
PRKAR1B, PRKCA, PRKCSH, PRKD2, PRKDC, PRKRIP1, PRMT7, PRODH2, PROKR2, PROM1, PROM2, PRORP, PROX1, PROX2, PRPF31, PRPF6, PRR11, PRR14, PRR14L, PRR19, PRRC2A, PRRC2B, PRRC2C, PRSS2, PRSS8,
PRTG, PRUNE2, PRX, PSCA, PSG1, PSMC2, PSTPIP1, PTBP1, PTCH1, PTCHD3, PTER, PTGES3L, PTGES3L-AARSD1, PTH1R, PTK7, PTPN13, PTPN9, PTPRB, PTPRCAP, PTPRM, PTPRO, PTPRR, PTPRS, PTPRT, PTS,
PUF60, PUS1, PUS10, PUS3, PWWP2A, PXDC1, PXDNL, PYGB, PYGM, QKI, QTGAL, RAB11B, RAB11FIP3, RAB14, RAB19, RAB32, RAB3D, RAB3GAP2, RAB6B, RABEP2, RABGAP1L, RABGEF1, RABL2A, RABL3, RAD21,
RAD51AP2, RAD9A, RAI14, RALGAPA1, RALGAPA2, RALGAPB, RANGAP1, RAPGEF1, RAPGEF3, RAPGEFL1, RAPH1, RARS2, RASA1, RASAL2, RASIP1, RASSF4, RASSF6, RBBP6, RBM12B-AS1, RBM19, RBM20, RBM25, RBM28, RBMXL2, RC3H2,
RCC2, RDH5, RECQL, REEP6, RELCH, REPIN1, RER1, RERE, RETREG2, REV3L, REXO1, RFX5, RFX6, RGPD3, RGS7, RGS7BP, RIF1, RIMKLB, RIMS1, RIN2, RING1, RINL, RIOK2, RIOX2, RIPK2,
RIPK3, RNF111, RNF144B, RNF19A, RNF207, RNF213, RNF216, RNF220, RNF31, RNF43, ROBO2, ROCK1, ROR1, ROR2, RORC, RPA2, RPE65, RPGRIP1L, RPL11, RPL22, RPL5, RPL7L1, RPP38, RPS12P22, RPS4X,
RPS6KA2, RPS6KA3, RPS6KC1, RPS6KL1, RPTOR, RRAGA, RRBP1, RRP12, RSPH14, RSPO4, RTF1, RTL4, RUNX1T1, RUSC1, RXFP2, RXRA, RXRB, RYR2, RYR3, S1PR2, SAA2, SALL1, SALL4, SAMD13, SAMD9,
SARM1, SASH1, SAXO2, SBF1, SBNO2, SCAF1, SCAF4, SCCPDH, SCGB1C1, SCN1A, SCN2A, SCN3A, SCN5A, SCN7A, SCN8A, SCNN1B, SCUBE1, SCYL1, SDC2, SDK1, SEC14L2, SEC23A, SEC24D, SEC31A, SEL1L3,
SEMA3E, SEMA3G, SEMA4C, SEMA4F, SEMA5A, SEMA5B, SEMA6D, SENP7, SERINC4, SERPINA12, SERPINB7, SERPINF2, SETBP1, SETD1A, SETD1B, SETD6, SETDB1, SEZ6, SEZ6L, SF3A1, SFI1, SFMBT1, SFSWAP, SGCG, SGIP1,
SGK1, SGSM2, SH2B1, SH3BP5, SH3GLB2, SH3RF2, SH3RF3, SHANK1, SHANK3, SHARPIN, SHCBP1L, SHISA2, SHISA9, SHKBP1, SHMT1, SHMT2, SHOC2, SHROOM2, SIAH1, SIGLEC10, SIGLEC12, SIM1, SIN3B, SIPA1L2, SIX3,
SKIC3, SLAMF7, SLAMF9, SLC12A3, SLC12A9, SLC13A3, SLC15A1, SLC15A3, SLC16A10, SLC17A8, SLC18A3, SLC1A2, SLC1A6, SLC22A13, SLC22A14, SLC22A15, SLC22A20P, SLC22A25, SLC23A1, SLC23A3, SLC24A1, SLC24A5, SLC25A17, SLC25A35, SLC26A3,
SLC26A5, SLC26A6, SLC26A7, SLC26A8, SLC27A1, SLC28A2, SLC2A2, SLC2A3, SLC2A9, SLC32A1, SLC35A2, SLC37A1, SLC38A10, SLC38A6, SLC39A11, SLC39A12, SLC39A4, SLC45A1, SLC45A2, SLC4A1, SLC4A3, SLC4A7, SLC4A9, SLC5A1, SLC66A2,
SLC6A1, SLC6A3, SLC6A7, SLC71A2, SLC9A3, SLC9A4, SLC9A5, SLC9A9, SLC9B2, SLCO4C1, SLITRK1, SLITRK6, SMAD3, SMARCA5, SMARCAD1, SMC4, SMG1, SMG6, SMOC1, SMOX, SMTN, SMYD3, SMYD4, SNTG2, SNX14,
SNX18, SNX25, SNX31, SNX33, SNX5, SNX8, SOBP, SOX10, SOX6, SOX9, SPAG4, SPANXN4, SPART, SPATA13, SPATA31F1, SPATA6L, SPECC1, SPEF2, SPEG, SPEN, SPNS1, SPP2, SPSB1, SPTA1, SPTAN1,
SPTBN2, SREBF1, SREK1, SRF, SRGAP3, SRMS, SRPK2, SRPX2, SRRM2, SRRM3, SRSF5, SSC5D, SSTR1, ST3GAL4, ST3GAL5, ST6GALNAC2, ST6GALNAC6, ST7, ST8SIA3, ST8SIA5, STAB1, STAB2, STAMBPL1, STARD13, STAT6,
STEAP3, STIL, STK10, STK11, STOX2, STRIP2, STX3, STYXL1, SUFU, SULT2B1, SUPT16H, SUPT5H, SVIL, SVOPL, SWT1, SYCE1, SYK, SYNCRIP, SYNE1, SYNE2, SYNJ1, SYNJ2, SYT8, TADA2A, TAF15,
TAFA5, TAGAP, TANC1, TANC2, TAOK2, TAP1, TARBP2, TAS1R1, TAS2R30, TAS2R40, TAS2R46, TBC1D10B, TBC1D14, TBC1D23, TBC1D24, TBC1D2B, TBC1D9, TBCD, TBKBP1, TBL3, TBP, TBX20, TBX3, TBX4, TCEANC,
TCF3, TCF7, TCF7L1, TCHH, TCOF1, TCP10L2, TCP10L3, TCP11L1, TCTN1, TDH, TDRD6, TDRD9, TECPR1, TEK, TENM2, TEP1, TERB1, TESPA1, TF, TFAP2A, TFB2M, TFEC, TFIP11, TGDS, TGFB1I1,
TGFBR1, TGFBRAP1, THAP5, THAP6, THAP9, THEMIS, THG1L, THOC1, THOC7, THOP1, THSD4, THSD7A, THSD7B, TIAM2, TIE1, TIGD4, TIMD4, TIMM50, TIMP3, TINAG, TIPARP, TIPIN, TJP1, TJP2, TLCD3B,
TLE3, TLR4, TLR7, TMC7, TMEM115, TMEM119, TMEM131, TMEM132C, TMEM132D, TMEM139, TMEM145, TMEM150B, TMEM151A, TMEM184B, TMEM198, TMEM231, TMEM234, TMEM237, TMEM270, TMEM54, TMEM61, TMEM62, TMEM67, TMEM87B, TMEM94,
TMPRSS11D, TNFAIP3, TNFRSF11B, TNFRSF25, TNNI3, TNNI3K, TNR, TNRC18, TNRC6A, TNRC6C, TNS2, TNXB, TOGARAM2, TOP2A, TOP3A, TOP3B, TOPORS, TOR1AIP1, TOR1AIP2, TOR3A, TP53BP2, TPK1, TPM2, TPO, TRAPPC6A,
TRDN, TREML2, TREML4, TRERF1, TRHDE, TRIM24, TRIM29, TRIM42, TRIM46, TRIM47, TRIM49B, TRIM5, TRIM50, TRIM52, TRIM71, TRIP11, TRIP13, TRIP6, TRMT1L, TRPA1, TRPM2, TRPV3, TRPV4, TRPV6, TRUB1,
TSC1, TSGA10, TSGA10IP, TSHZ1, TSHZ3, TSKS, TSPAN2, TSPAN4, TSPYL4, TSR1, TSSK1B, TSSK2, TTC12, TTC16, TTC21A, TTC21B, TTC29, TTC3, TTC38, TTF2, TTK, TTL, TTLL1, TTLL10, TTN,
TTPA, TUBGCP6, TULP2, TWSG1, TXNDC11, TXNL1, TYK2, TYRO3, TYW5, UBA6, UBAP2L, UBE2D2, UBE2M, UBE2Z, UBE4A, UBQLNL, UBR1, UBR2, UBR5, UCKL1, UCMA, UCP1, UCP2, UGP2, UGT1A1,
UGT2A1, ULK4, UMPS, UNC45B, UNC5A, UNC79, UQCR10, UROC1, USH2A, USP1, USP15, USP19, USP20, USP22, USP24, USP29, USP3, USP32, USP34, USP35, USP38, USP4, USP40, USP43, USP47,
USP5, UTP20, UTRN, UXT, VAMP2, VANGL2, VASH2, VAV3, VAX2, VCAN, VCL, VDR, VEGFB, VOPP1, VPS13B, VPS13D, VPS33B, VPS41, VPS4B, VPS72, VPS8, VSIG2, VSTM4, VTN, VWA3A,
VWDE, WASHC4, WASL, WBP1, WBP4, WDFY3, WDFY4, WDR11, WDR17, WDR18, WDR33, WDR4, WDR55, WDR59, WDR7, WDR74, WDR75, WDR97, WFDC1, WIPF3, WNK1, WNK4, WWC2, XDH, XIRP1,
XKR4, XKR6, XPC, XPO7, XRCC5, XYLT2, YBEY, YKT6, YLPM1, YTHDC2, ZBED4, ZBTB3, ZBTB34, ZBTB5, ZBTB7B, ZC3H10, ZC3H14, ZC3H3, ZDHHC1, ZDHHC16, ZDHHC8, ZER1, ZFAT, ZFC3H1, ZFHX2,
ZFHX3, ZFHX4, ZFP64, ZFPM2, ZFR, ZFYVE21, ZFYVE28, ZIC1, ZIC4, ZKSCAN1, ZMYM3, ZMYM4, ZNF106, ZNF143, ZNF177, ZNF18, ZNF180, ZNF184, ZNF197, ZNF207, ZNF219, ZNF222, ZNF224, ZNF236, ZNF253,
ZNF260, ZNF263, ZNF274, ZNF30, ZNF300, ZNF311, ZNF319, ZNF324B, ZNF334, ZNF346, ZNF347, ZNF354B, ZNF358, ZNF365, ZNF366, ZNF382, ZNF383, ZNF417, ZNF423, ZNF433, ZNF438, ZNF442, ZNF470, ZNF479, ZNF492,
ZNF496, ZNF511, ZNF512B, ZNF536, ZNF544, ZNF564, ZNF567, ZNF568, ZNF569, ZNF57, ZNF571, ZNF586, ZNF587, ZNF596, ZNF598, ZNF599, ZNF600, ZNF610, ZNF611, ZNF618, ZNF620, ZNF624, ZNF626, ZNF629, ZNF669,
ZNF675, ZNF680, ZNF688, ZNF711, ZNF717, ZNF747, ZNF764, ZNF765, ZNF77, ZNF770, ZNF777, ZNF791, ZNF799, ZNF804A, ZNF805, ZNF827, ZNF83, ZNF830, ZNF831, ZNF846, ZNF850, ZNF852, ZNF862, ZNF878, ZNFX1,
ZNG1A, ZNRF4, ZRANB1, ZRANB2, ZSCAN2, ZSCAN23, ZSCAN5DP, ZSWIM5, ZSWIM6, ZSWIM8, ZWILCH, ZZEF1

Set: LS-180
Human, Caucasian, colon, adenocarcinoma, colorectal, cell line. Morphology: epithelial; Species: human, Caucasian female 58 year old; Tissue: colon; Tumor: adenocarcinoma, colorectal. (BRENDA Tissue and Enzyme Source Ontology, BTO_0001609)
